Relations of Homo sapiens LCE1C in curated interaction databases, through Pathway Commons

LCE1C interacts with ADAMTSL4 (IntAct/BioGRID) [PMID 32296183]; CHIC2 (IntAct/BioGRID) [PMID 32296183]; CHRD (IntAct/BioGRID) [PMID 32296183]; CRCT1 (IntAct/BioGRID) [PMID 32296183]; CREB5 (IntAct/BioGRID) [PMID 32296183]; CYSRT1 (IntAct/BioGRID) [PMID 32296183]; EFEMP1 (IntAct/BioGRID) [PMID 32296183]; EFEMP2 (IntAct/BioGRID) [PMID 32296183]; ESR1 (BioGRID) [PMID 33731348]; FBLN1 (IntAct/BioGRID) [PMID 32296183]; GUCD1 (IntAct/BioGRID) [PMID 32296183]; HOXA1 (IntAct/BioGRID) [PMID 32296183]; KRTAP10-1 (BioGRID) [PMID 32296183]; KRTAP10-5 (IntAct/BioGRID) [PMID 32296183]; KRTAP10-8 (IntAct/BioGRID) [PMID 32296183]; KRTAP12-1 (IntAct/BioGRID) [PMID 32296183]; KRTAP12-2 (IntAct/BioGRID) [PMID 32296183]; KRTAP12-3 (IntAct/BioGRID) [PMID 32296183]; KRTAP12-4 (IntAct/BioGRID) [PMID 32296183]; KRTAP4-11 (IntAct/BioGRID) [PMID 32296183]; KRTAP4-12 (IntAct/BioGRID) [PMID 32296183]; KRTAP4-2 (IntAct/BioGRID) [PMID 32296183]; KRTAP4-4 (IntAct/BioGRID) [PMID 32296183]; KRTAP4-5 (IntAct/BioGRID) [PMID 32296183]; KRTAP5-11 (IntAct/BioGRID) [PMID 32296183].
LCE1C interacts with KRTAP5-2 (IntAct/BioGRID) [PMID 32296183]; KRTAP5-3 (IntAct/BioGRID) [PMID 32296183]; KRTAP5-4 (IntAct/BioGRID) [PMID 32296183]; KRTAP5-6 (IntAct/BioGRID) [PMID 32296183]; KRTAP5-9 (IntAct/BioGRID) [PMID 32296183]; KRTAP6-3 (BioGRID) [PMID 32296183]; KRTAP9-3 (IntAct/BioGRID) [PMID 32296183]; KRTAP9-8 (IntAct/BioGRID) [PMID 32296183]; LCE1A (IntAct/BioGRID) [PMID 32296183]; LCE1B (IntAct/BioGRID) [PMID 32296183]; LCE1D (IntAct/BioGRID) [PMID 32296183]; LCE1F (IntAct/BioGRID) [PMID 32296183]; LCE2A (IntAct/BioGRID) [PMID 32296183]; LCE2B (IntAct/BioGRID) [PMID 32296183]; LCE2C (IntAct/BioGRID) [PMID 32296183]; LCE2D (IntAct/BioGRID) [PMID 32296183]; LCE3A (IntAct/BioGRID) [PMID 32296183]; LCE3B (IntAct/BioGRID) [PMID 32296183]; LCE4A (IntAct/BioGRID) [PMID 32296183]; LCE5A (IntAct/BioGRID) [PMID 32296183]; MACO1 (IntAct/BioGRID) [PMID 32296183]; NECTIN2 (IntAct/BioGRID) [PMID 32296183]; NTAQ1 (IntAct/BioGRID) [PMID 32296183]; NTN4 (IntAct/BioGRID) [PMID 32296183]; NUTF2 (IntAct/BioGRID) [PMID 32296183].
LCE1C interacts with ODF1 (IntAct/BioGRID) [PMID 32296183]; OIT3 (IntAct/BioGRID) [PMID 32296183]; OTX1 (IntAct/BioGRID) [PMID 32296183]; PLA2G10 (IntAct/BioGRID) [PMID 32296183]; PLAC8 (BioGRID) [PMID 32296183]; PLSCR3 (IntAct/BioGRID) [PMID 32296183]; PLSCR4 (IntAct/BioGRID) [PMID 32296183]; POU4F2 (IntAct/BioGRID) [PMID 32296183]; PSMB1 (IntAct/BioGRID) [PMID 32296183]; SLC39A7 (IntAct/BioGRID) [PMID 32296183]; SPRED2 (IntAct/BioGRID) [PMID 32296183]; SPRY1 (IntAct/BioGRID) [PMID 32296183]; SPRY2 (BioGRID) [PMID 32296183]; TGFB1 (IntAct/BioGRID) [PMID 32296183]; TRIM42 (IntAct/BioGRID) [PMID 32296183]; VASN (IntAct/BioGRID) [PMID 32296183]; VWC2 (IntAct/BioGRID) [PMID 32296183]; VWC2L (IntAct/BioGRID) [PMID 32296183].